# absent visual evoked potential

Organism: Mus musculus
Source: Mouse Genome Informatics, Mammalian Phenotype annotations of single-gene genotypes

absence of a characteristic electroencephalographic pattern recorded from the occipital area generated in response to retinal stimulation such as flashing lights or inverting a contrasting image; absence may indicate blindness

Genes whose perturbation gives this phenotype (7):
- Tulp1 (TUB like protein 1): Tulp1<rd18>/Tulp1<rd18>
- Aipl1 (aryl hydrocarbon receptor-interacting protein-like 1): Aipl1<tvrm127>/Aipl1<tvrm127> PMID:28859131
- Cacna1f (calcium channel, voltage-dependent, alpha 1F subunit): Cacna1f<tm1Ntbh>/Y PMID:16155113; Cacna1f<tm1Ntbh>/Cacna1f<tm1Ntbh> PMID:16155113
- Crx (cone-rod homeobox): Crx<em1Smgc>/Crx<em1Smgc> PMID:37963072; Crx<em2Smgc>/Crx<em2Smgc> PMID:37963072; Crx<em2Smgc>/Crx<+> PMID:37963072
- Nyx (nyctalopin): Nyx<nob>/Nyx<nob> PMID:9804152
- rd26: rd26/rd26
- rd21: rd21/rd21

Identifier: MP:0010749
Synonyms: absent vision evoked potentials; absent visual evoked response; absent visually evoked potential
Parent terms: is a abnormal visual evoked potential
